Organism: Mus musculus
Source: miEAA, miRPathDB GO Molecular function mature

microRNAs (2):
- mmu-miR-151-5p
- mmu-miR-1948-3p

microRNA set: adenyl nucleotide binding
